Organism: Homo sapiens
Source: Orphanet rare diseases and associated genes

Associated genes (1):
- FOXN1 (forkhead box N1): disease-causing germline mutation(s), PMID:10206641

Disease: T-B+NK+ severe combined immunodeficiency due to FOXN1 deficiency
A rare, genetic, primary immunodeficiency due to a defect in adaptive immunity characterized by the triad of congenital athymia (resulting in severe T-cell immunodeficiency), congenital alopecia totalis and nail dystrophy. Patients present neonatal or infantile-onset, severe, recurrent, life-threatening infections and low or absent circulating T cells. Additional features reported include erythroderma, lymphoadenopathy, diarrhea and failure to thrive.
Identifier: ORPHA:169095
Parent terms: is a T-B+NK+ severe combined immunodeficiency; is a Syndome with combined immunodeficiency due to thymic defect; is a T-B+ severe combined immunodeficiency
